# unidimensional cell growth

Organism: Homo sapiens
Source: Gene Ontology annotations
Aspect: biological process
Evidence codes: IMP mutant phenotype

The process in which a cell irreversibly increases in size in one [spatial] dimension or along one axis, resulting in the morphogenesis of the cell.

Genes annotated directly (1):
- BIN3 (bridging integrator 3): involved in, IMP PMID:11274158

Further genes annotated to more specific terms (1):
EDN2

Identifier: GO:0009826
Synonyms: cell growth along one axis; cell growth in one dimension; cell morphogenesis by unidimensional growth; polar cell growth; polarized cell growth
Parent terms: is a cell morphogenesis; is a cell growth; is a developmental growth involved in morphogenesis
Child terms with annotated genes: cell tip growth (1)
